Organism: Homo sapiens
Source: Enrichr library PFOCR Pathways 2023
Set type: genes read from a pathway figure of a published paper
Resource: https://pfocr.wikipathways.org/

Genes (10):
IL10 LAT DAO BCL10 IL4 ITK GRB2 CDK4 FYN CBL

Set: PMC6755251 F4
Study: PMC6755251
